Uveitis
Homo sapiens, Harmonizome dataset HuGE Navigator Gene-Phenotype Associations

Set type: phenotype
Association: gene-phenotype associations by automated GWAS curation
Measurement: genetic association by text-mining

Genes (48):
IL2RA, KIR2DL1, ETS1, IL23R, KIR2DL3, HLA-DRB1, KIR3DL3, HLA-DRB4, IL2RB, DBP, HLA-A, KIR2DS4, LTA, KIR2DL2, CCL5, CCL2, CD40, STAT4, HLA-B, KIR2DS5, HSPA1L, KIR3DL1, KIR2DS2, TLR4, HLA-DQA1,
HLA-C, IL18, TRAF5, IL2, HSPA1A, IL21, KIR2DP1, VEGFA, TNF, KIR3DL2, COL6A1, NOD2, HLA-DQB1, KIR3DS1, KIR2DS3, KIR2DS1, KIR2DL5B, IL10, MIR146A, CYP27B1, KIR2DL4, TNFRSF1B, KIR2DL5A
